Organism: Bos taurus
Source: Gene Ontology annotations
Aspect: biological process
Evidence codes: IBA biological aspect of ancestor; IEA electronic annotation; ISS sequence or structural similarity

Genes annotated directly (9):
- MAGOHB (mago homolog B, exon junction complex subunit): involved in, ISS
- METTL14 (methyltransferase 14, N6-adenosine-methyltransferase non-catalytic subunit): involved in, ISS; IEA
- PRPF3 (pre-mRNA processing factor 3): involved in, IEA; IBA; ISS
- RBM8A (RNA binding motif protein 8A): involved in, ISS
- RNF113A (ring finger protein 113A): involved in, IBA; ISS
- SF3A1 (splicing factor 3a subunit 1): involved in, ISS; IEA
- SNRPB (small nuclear ribonucleoprotein polypeptides B and B1): involved in, IBA; IEA; ISS
- SNRPD1 (small nuclear ribonucleoprotein D1 polypeptide): involved in, ISS
- SNRPD2 (small nuclear ribonucleoprotein D2 polypeptide): involved in, ISS; IEA

Genes annotated directly: involved in, IBA (36):
A0A3Q1LJJ1, A0A3Q1LQK3, A0A3Q1LTK1, A0A3Q1MD54, BUD31, CTNNBL1, CWF19L1, CWF19L2, F1MBW4, F1N235, G5E5I0, HNRNPA1, LOC100848353, LOC107132228, LOC508834, LOC538435, LOC614922, LOC781499, LOC785761, METTL16, NCBP2, NOVA2, NUCLEOLIN, PRPF40A, RBM44,
RBM48, RBM5, RBM6, RBMXL2, RNPC3, RNPS1, SNRNP35, SNRPA, SNRPN, TRA2B, UBL5

Genes annotated directly: involved in, IEA (53):
- A0A3Q1M0D1
- A0A3Q1M2Z2
- A0ABI0NQ32
- A0ABI0P5H1
- AQR (aquarius intron-binding spliceosomal factor)
- BUD13 (BUD13 homolog)
- CACTIN (cactin, spliceosome C complex subunit)
- CENATAC (centrosomal AT-AC splicing factor)
- DDX23 (DEAD-box helicase 23)
- DDX41 (DEAD-box helicase 41)
- DDX46 (DEAD-box helicase 46)
- DHX16 (DEAH-box helicase 16)
- ESS2 (ess-2 splicing factor homolog)
- F1ME11
- GPKOW (G-patch domain and KOW motifs)
- HTATSF1 (HIV-1 Tat specific factor 1)
- ISY1 (ISY1 spliceosome associated protein)
- LOC112442676 (small nuclear ribonucleoprotein E-like)
- LOC112445002 (HIV Tat-specific factor 1)
- LOC534630 (RNA binding motif protein, X-linked 2-like)
- LSM6 (LSM6 homolog, U6 small nuclear RNA and mRNA degradation associated)
- LSM7 (LSM7 homolog, U6 small nuclear RNA and mRNA degradation associated)
- METTL3 (methyltransferase 3, N6-adenosine-methyltransferase complex catalytic subunit)
- PAXBP1 (PAX3 and PAX7 binding protein 1)
- PHF5A (PHD finger protein 5A)
- PRPF31 (pre-mRNA processing factor 31)
- PRPF4 (pre-mRNA splicing tri-snRNP complex factor PRPF4)
- PRPF8 (pre-mRNA processing factor 8)
- RBM14 (RNA binding motif protein 14)
- RBM17 (RNA binding motif protein 17)
- SART1 (spliceosome associated factor 1, recruiter of U4/U6.U5 tri-snRNP)
- SF1 (splicing factor 1)
- SF3A3 (splicing factor 3a subunit 3)
- SF3B1 (splicing factor 3b subunit 1)
- SF3B6 (splicing factor 3b subunit 6)
- SLU7 (SLU7 homolog, splicing factor)
- SNRNP200 (small nuclear ribonucleoprotein U5 subunit 200)
- SNRNP25 (small nuclear ribonucleoprotein U11/U12 subunit 25)
- SNRPA1 (small nuclear ribonucleoprotein polypeptide A')
- SNRPC (small nuclear ribonucleoprotein polypeptide C)
- STRAP (serine/threonine kinase receptor associated protein)
- SYF2 (SYF2 pre-mRNA splicing factor)
- TFIP11 (tuftelin interacting protein 11)
- TXNL4A (thioredoxin like 4A)
- TXNL4B (thioredoxin like 4B)
- USP49 (ubiquitin specific peptidase 49)
- WBP4 (WW domain binding protein 4)
- XAB2 (XPA binding protein 2)
- YJU2 (YJU2 splicing factor homolog)
- YJU2B (YJU2 splicing factor homolog B)
- ZMAT2 (zinc finger matrin-type 2)
- ZRSR2 (zinc finger CCCH-type, RNA binding motif and serine/arginine rich 2)
- ZRSR2Y (zinc finger (CCCH type), RNA-binding motif and serine/arginine rich 2)

Genes annotated directly: involved in, IEA; IBA (12):
- U2AF1 (U2 small nuclear RNA auxiliary factor 1)
- GCFC2 (GC-rich sequence DNA-binding factor 2)
- CDC40 (cell division cycle 40)
- LOC107132243 (U6 snRNA-associated Sm-like protein LSm6)
- CRNKL1 (crooked neck pre-mRNA splicing factor 1)
- DHX8 (DEAH-box helicase 8)
- LOC107132556 (small nuclear ribonucleoprotein G-like)
- U2AF1L4 (U2 small nuclear RNA auxiliary factor 1 like 4)
- A0A3Q1M5G4
- LOC107131530 (small nuclear ribonucleoprotein F)
- RBMX2 (RNA binding motif protein X-linked 2)
- ZCRB1 (zinc finger CCHC-type and RNA binding motif containing 1)

Genes annotated directly: involved in, IEA; ISS (8):
- PPIE (peptidylprolyl isomerase E)
- SNW1 (SNW domain containing 1)
- SMU1 (SMU1 DNA replication regulator and spliceosomal factor)
- CWC15 (CWC15 spliceosome associated protein homolog)
- RSRC1 (arginine and serine rich coiled-coil 1)
- SF3A2 (splicing factor 3a subunit 2)
- LSM4 (LSM4 homolog, U6 small nuclear RNA and mRNA degradation associated)
- SNRPE (small nuclear ribonucleoprotein polypeptide E)

Genes annotated directly: involved in, ISS; IBA; IEA (8):
- CASC3 (CASC3 exon junction complex subunit)
- DDX39B (DExD-box helicase 39B)
- EFTUD2 (elongation factor Tu GTP binding domain containing 2)
- EIF4A3 (eukaryotic translation initiation factor 4A3)
- MFAP1 (microfibril associated protein 1)
- PRPF38A (pre-mRNA processing factor 38A)
- SF3B3 (splicing factor 3b subunit 3)
- SNRNP70 (small nuclear ribonucleoprotein U1 subunit 70)

Genes annotated directly: involved in, IBA; IEA (7):
- CWC25 (CWC25 spliceosome associated protein homolog)
- DHX38 (DEAH-box helicase 38)
- PRPF38B (pre-mRNA processing factor 38B)
- SF3B2 (splicing factor 3b subunit 2)
- SF3B4 (splicing factor 3b subunit 4)
- SNIP1 (Smad nuclear interacting protein 1)
- SNRPB2 (small nuclear ribonucleoprotein polypeptide B2)

Genes annotated directly: involved in, IEA; ISS; IBA (9):
- CDC5L (cell division cycle 5 like)
- LSM3 (LSM3 homolog, U6 small nuclear RNA and mRNA degradation associated)
- LSM8 (LSM8 homolog, U6 small nuclear RNA associated)
- PLRG1 (pleiotropic regulator 1)
- PRPF19 (pre-mRNA processing factor 19)
- PRPF6 (pre-mRNA processing factor 6)
- SF3B5 (splicing factor 3b subunit 5)
- SNRPF (small nuclear ribonucleoprotein polypeptide F)
- SNRPG (small nuclear ribonucleoprotein polypeptide G)

Genes annotated directly: involved in, ISS; IBA (4):
HNRNPA2B1, LSM5, PPIL1, SNU13

Further genes annotated to more specific terms (74):
GEMIN5, TSSC4, BCLAF3, CELF3, GEMIN6, Bos taurus (cattle) U4 spliceosomal RNA (ENSBTAG00000043625.2), GEMIN8, SDE2, Bos taurus (cattle) U1 spliceosomal RNA (ENSBTAG00000064858.1), LOC112442112, SRSF12, SMN2, GEMIN7, Bos taurus (cattle) U4 spliceosomal RNA (ENSBTAG00000044452.3), PSIP1, NOL3, DDX17, LOC112444378, SCAF11, PRPF40B, COIL, PRMT5, HNRNPUL2, QKI, SLIRP,
KHDC4, LOC112442108, LOC112447595, CWC22, PRMT7, LOC112442478, USP4, SFPQ, GEMIN2, PRPF18, USP39, Bos taurus (cattle) U4 spliceosomal RNA (ENSBTAG00000044452.4), Bos taurus (cattle) U1 spliceosomal RNA (ENSBTAG00000044742.2), PRP4K, DNAJC17, AAR2, Bos taurus (cattle) U4 spliceosomal RNA (ENSBTAG00000044700.3), CDK13, DDX20, LOC112441915, SRSF1, SRSF6, Bos taurus (cattle) U4 spliceosomal RNA (ENSBTAG00000043625.3), SNRPD3, RBM20,
DCPS, CLASRP, HNRNPM, Bos taurus (cattle) U1 spliceosomal RNA (ENSBTAG00000045364.2), SRPK2, RBM22, LOC112448176, LUC7L2, LUC7L, DHX9, PAAF1, NCBP1, LUC7L3, PUF60, ILF3, SCNM1, GEMIN4, LOC112448641, SETX, SRPK3, CLNS1A, Bos taurus (cattle) U4 spliceosomal RNA (ENSBTAG00000044700.2), DDX5, PQBP1

GO term: mRNA splicing, via spliceosome
The joining together of exons from one or more primary transcripts of messenger RNA (mRNA) and the excision of intron sequences, via a spliceosomal mechanism, so that mRNA consisting only of the joined exons is produced.
Identifier: GO:0000398
Synonyms: nuclear mRNA splicing, via spliceosome
Parent terms: is a RNA splicing, via transesterification reactions with bulged adenosine as nucleophile; is a mRNA processing
Child terms with annotated genes: spliceosomal complex assembly (35); mRNA trans splicing, via spliceosome (12); alternative mRNA splicing, via spliceosome (17); spliceosomal snRNP assembly (46); spliceosomal complex disassembly (2); spliceosomal conformational changes to generate catalytic conformation (4); mRNA cis splicing, via spliceosome (29); spliceosome-depend formation of circular RNA (3)
